Organism: Arabidopsis thaliana
Source: Gene Ontology annotations
Aspect: molecular function
Evidence codes: IBA biological aspect of ancestor; IEA electronic annotation

Genes annotated directly (4):
- AR192 (Co-chaperone GrpE family protein): enables, IEA; IBA
- AT1G36390 (Co-chaperone GrpE family protein): enables, IEA; IBA
- EMB1241 (Co-chaperone GrpE family protein): enables, IEA
- MGE1 (Co-chaperone GrpE family protein): enables, IEA; IBA

Genes annotated directly: enables, IBA (11):
- AT1G11660 (heat shock protein 70 (Hsp 70) family protein)
- AT3G51980 (ARM repeat superfamily protein)
- AT4G16660 (heat shock protein 70 (Hsp 70) family protein)
- BAG1 (BCL-2-associated athanogene 1)
- BAG2 (BCL-2-associated athanogene 2)
- BAG3 (BCL-2-associated athanogene 3)
- BAG4 (BCL-2-associated athanogene 4)
- Fes1B (Fes1B)
- Fes1C (Fes1C)
- Hsp70-15 (Heat shock protein 70 (Hsp 70) family protein)
- HSP91 (heat shock protein 91)

GO term: adenyl-nucleotide exchange factor activity
Binds to and stimulates the hydrolysis and exchange of adenyl nucleotides by other proteins.
Identifier: GO:0000774
Parent terms: is a ATPase regulator activity
